EPI-1804-1 (MAG)
Homo sapiens, Harmonizome dataset NURSA Protein Complexes

Set type: protein complex
Association: protein-protein complex associations by identification of protein in complex recovered using IP-MS
Measurement: protein complex by immuno-precipitation followed by mass spectrometry

Genes (32):
- ACTG2 (actin gamma 2, smooth muscle)
- ATP12A (ATPase H+/K+ transporting non-gastric alpha2 subunit)
- B3GLCT (beta 3-glucosyltransferase)
- DCD (dermcidin)
- DSP (desmoplakin)
- EEF1A2 (eukaryotic translation elongation factor 1 alpha 2)
- EXTL1 (exostosin like glycosyltransferase 1)
- FHL3 (four and a half LIM domains 3)
- HNRNPU (heterogeneous nuclear ribonucleoprotein U)
- HSPA1B (heat shock protein family A (Hsp70) member 1B)
- HSPA2 (heat shock protein family A (Hsp70) member 2)
- HSPA5 (heat shock protein family A (Hsp70) member 5)
- HSPA6 (heat shock protein family A (Hsp70) member 6)
- HSPA8 (heat shock protein family A (Hsp70) member 8)
- LMNA (lamin A/C)
- MTM1 (myotubularin 1)
- MYH9 (myosin heavy chain 9)
- MYL12A (myosin light chain 12A)
- NADK (NAD kinase)
- RANBP2 (RAN binding protein 2)
- RANGAP1 (Ran GTPase activating protein 1)
- RB1 (RB transcriptional corepressor 1)
- RGPD4 (RANBP2 like and GRIP domain containing 4)
- RPL10A (ribosomal protein L10a)
- SEC23IP (SEC23 interacting protein)
- TUBA1C (tubulin alpha 1c)
- TUBA3E (tubulin alpha 3e)
- TUBB (tubulin beta class I)
- TUBB2A (tubulin beta 2A class IIa)
- TUBB4B (tubulin beta 4B class IVb)
- TUBB6 (tubulin beta 6 class V)
- UBQLN4 (ubiquilin 4)
